rigid spine muscular dystrophy 1
Mus musculus, Alliance of Genome Resources disease annotations

A congenital muscular dystrophy characterized by intrasarcoplasmic aggregates of desmin resulting in spinal rigidity, abnormal posture (limitation of neck and trunk flexure), progressive scoliosis of the spine, early marked cervico-axial muscle weakness with relatively preserved strength and function of the extremities and progressive respiratory insufficiency that has material basis in homozygous or compound heterozygous mutation in the SEPN1 gene on chromosome 1p36.

Identifier: DOID:0110633
Synonyms: classic MMD; classic multiminicore disease; classic multiminicore myopathy; CMYP3; congenital muscular dystrophy, merosin positive with early spine rigidity; congenital muscular dystrophy with rigid spine
Parent terms: is a congenital muscular dystrophy; is a autosomal recessive disease; is a scoliosis
Evidence codes: IEA electronic annotation; TAS traceable author statement

Associated genes (1):
- Selenon (selenoprotein N): implicated, TAS (Selenon<tm1.2Mred>) PMID:21858002 | implicated via orthology, IEA based on SELENON (Hsa)
